3-hydroxyisobutryl-CoA hydrolase deficiency
Drosophila melanogaster, Alliance of Genome Resources disease annotations

An amino acid metabolic disorder characterized by severely delayed psychomotor development, neurodegeneration, increased lactic acid, and brain lesions in the basal ganglia that has material basis in homozygous or compound heterozygous mutation in the HIBCH gene on chromosome 2q32.

Identifier: DOID:0060949
Synonyms: 3-hydroxyisobutyryl-CoA hydrolase deficiency; Beta-Hydroxyisobutyryl CoA Deacylase Deficiency; HIBCHD; HIBCH Deficiency; Methacrylic Acid Toxicity; Methacrylic Aciduria
Parent terms: is a autosomal recessive disease; is a Multiple Abnormalities; is a amino acid metabolic disorder
Evidence codes: IEA electronic annotation

Associated genes (1):
- Hibch (3-hydroxyisobutyryl-CoA hydrolase): implicated via orthology, IEA based on HIBCH (Hsa)
